FAD biosynthetic process
Schizosaccharomyces pombe, Gene Ontology annotations

The chemical reactions and pathways resulting in the formation of FAD, the oxidized form of flavin-adenine dinucleotide.

Identifier: GO:0006747
Synonyms: FAD anabolism; FAD biosynthesis; FAD formation; FAD synthesis; oxidized flavin adenine dinucleotide biosynthesis; oxidized flavin adenine dinucleotide biosynthetic process
Parent terms: is a FAD metabolic process; is a flavin adenine dinucleotide biosynthetic process
Aspect: biological process
Evidence codes: IBA biological aspect of ancestor; IEA electronic annotation

Genes annotated directly (1):
- nad1 (FAD synthetase Nad1): involved in, IBA; IEA
